Organism: Homo sapiens
Source: miEAA, GO Annotations indirect mature

microRNAs (192):
hsa-miR-1253 hsa-miR-365a-3p hsa-miR-30c-2-3p hsa-miR-548an hsa-miR-4695-3p hsa-miR-6787-3p hsa-miR-542-3p hsa-miR-548bb-3p hsa-miR-6788-5p hsa-miR-7160-5p hsa-miR-30b-3p hsa-miR-7705 hsa-miR-4736 hsa-miR-190a-3p hsa-miR-4252 hsa-miR-548as-3p hsa-miR-1257 hsa-miR-4745-5p hsa-miR-1276 hsa-miR-6883-5p hsa-miR-4763-3p hsa-miR-888-3p hsa-miR-3688-3p hsa-miR-3912-3p hsa-miR-4649-3p
hsa-miR-6779-5p hsa-miR-96-5p hsa-miR-6499-3p hsa-miR-4421 hsa-miR-4481 hsa-miR-541-5p hsa-miR-508-5p hsa-miR-3689c hsa-miR-5589-3p hsa-miR-3689a-3p hsa-miR-373-5p hsa-miR-409-3p hsa-miR-4674 hsa-miR-182-5p hsa-miR-6083 hsa-miR-4802-3p hsa-miR-5571-3p hsa-miR-6780a-5p hsa-miR-6799-5p hsa-miR-1277-5p hsa-miR-3187-5p hsa-miR-24-3p hsa-miR-1271-3p hsa-miR-4478 hsa-miR-6732-3p
hsa-miR-4767 hsa-miR-4649-5p hsa-miR-30c-1-3p hsa-miR-484 hsa-miR-759 hsa-miR-5586-3p hsa-miR-7151-3p hsa-miR-4284 hsa-miR-6128 hsa-miR-564 hsa-miR-661 hsa-miR-4739 hsa-miR-6746-5p hsa-miR-4267 hsa-miR-6512-3p hsa-miR-3611 hsa-miR-320a-3p hsa-miR-6511a-5p hsa-miR-382-5p hsa-miR-1207-5p hsa-miR-550a-3-5p hsa-miR-616-5p hsa-miR-194-3p hsa-miR-548z hsa-miR-766-3p
hsa-miR-651-3p hsa-miR-5189-5p hsa-miR-7977 hsa-miR-339-5p hsa-miR-6736-3p hsa-miR-196a-3p hsa-miR-612 hsa-miR-371a-5p hsa-miR-6077 hsa-miR-3133 hsa-miR-423-5p hsa-miR-3188 hsa-miR-550a-5p hsa-miR-5011-5p hsa-miR-6847-3p hsa-miR-3689b-3p hsa-miR-6076 hsa-miR-3162-5p hsa-miR-4684-5p hsa-miR-6742-3p hsa-miR-221-3p hsa-miR-6797-3p hsa-miR-155-5p hsa-miR-372-5p hsa-miR-1262
hsa-miR-6895-3p hsa-miR-5580-3p hsa-miR-10a-5p hsa-miR-6767-3p hsa-miR-485-5p hsa-miR-4701-3p hsa-miR-769-5p hsa-miR-371b-5p hsa-miR-548h-3p hsa-miR-6785-5p hsa-miR-6849-3p hsa-miR-519e-5p hsa-miR-4493 hsa-miR-3148 hsa-miR-6818-3p hsa-miR-4725-5p hsa-miR-4756-5p hsa-miR-6729-5p hsa-miR-6736-5p hsa-miR-515-5p hsa-miR-4312 hsa-miR-6516-5p hsa-miR-7106-5p hsa-miR-6884-5p hsa-miR-6516-3p
hsa-miR-4768-3p hsa-miR-6771-5p hsa-miR-5690 hsa-miR-4786-5p hsa-miR-6514-3p hsa-miR-593-3p hsa-miR-4437 hsa-miR-6124 hsa-miR-1238-5p hsa-miR-939-3p hsa-miR-890 hsa-miR-219b-3p hsa-miR-3140-5p hsa-miR-891a-3p hsa-miR-613 hsa-miR-4758-5p hsa-miR-1229-3p hsa-miR-1321 hsa-miR-4797-5p hsa-miR-383-3p hsa-miR-378g hsa-miR-4645-3p hsa-miR-410-3p hsa-miR-3929 hsa-miR-92b-3p
hsa-miR-136-5p hsa-miR-1910-3p hsa-miR-30a-3p hsa-miR-3174 hsa-miR-3161 hsa-miR-186-5p hsa-miR-6720-5p hsa-miR-5699-3p hsa-miR-4728-5p hsa-miR-4537 hsa-miR-4320 hsa-miR-548c-3p hsa-miR-887-5p hsa-miR-214-5p hsa-miR-7-5p hsa-miR-3190-3p hsa-miR-6860 hsa-miR-1-3p hsa-miR-7150 hsa-miR-16-5p hsa-miR-149-3p hsa-miR-5693 hsa-miR-205-3p hsa-miR-451b hsa-miR-302f
hsa-miR-1285-3p hsa-miR-1271-5p hsa-miR-6776-5p hsa-miR-320b hsa-miR-6760-5p hsa-miR-4433a-3p hsa-miR-455-3p hsa-miR-3924 hsa-miR-206 hsa-miR-10b-5p hsa-miR-548ac hsa-miR-548d-3p hsa-miR-6811-3p hsa-miR-4480 hsa-miR-665 hsa-miR-1827 hsa-miR-1273h-5p

microRNA set: 7S RNA binding (GO:0008312)
